Transcription factor: Ikzf3 (IKAROS family zinc finger 3)
Species: Mus musculus
Database: DoRothEA, low-confidence levels D and E
Confidence scale: A (highest, curated) to E (lowest, predicted from motifs or co-expression)

Confidence E, positive mode of regulation (432):
Cdc42se2 Itga4 Cd27 Cxcr4 Ttc39c Casp8 Cyth1 Arap2 1700113H08Rik Mfng Siglecg Crybg1 Wnt10a Fyb1 Gzme Tcf7 Zc3h12d Rasgrp1 Btla Skap1 Rab39b Tbx21 Sh2d1b1 Rhoh Ubash3a
Pdcd1 Slamf6 Siglece Ifi214 Wnt10b Slfn1 Il2rg Cd7 Klrb1 Il23a Map3k9 Celf2 Clec2h Ifnlr1 Clec2i Ltb Scimp Kynu Acsl6 Bmf Cd96 Pim2 Sash3 Gpr15 Fsd1
Scml4 Tbc1d10c Cd19 Rnf166 Gzmd Fcho1 Gpr55 Atf7ip2 Tbxas1 Sirpb1b Slc12a3 Clnk Klrg1 Runx2 Stk17b Batf Tlr7 Sla Rinl Dock8 Gpr68 Grap2 Dock10 Parvg Trim17
Hcls1 Cd52 Alox5 Dgka Snai3 Mei1 Adpgk S1pr4 Adam28 Sh2d1b2 Ccr2 Ms4a1 Ptpn6 Pnma3 Kbtbd8 Grk2 Pik3cd Cd53 Zfp831 Vill Tacc3 Mzb1 Bcl11b Ccl5 Tnfrsf4
Card11 Arhgap30 Gmip Jakmip2 Limd2 Ctla4 Nlrp6 Lrch4 Sh2d1a Emb Irf8 Wdfy4 Frat2 Gab3 Cd48 Lat Serpina1d Ptpn22 Pbx4 Gzmn Arhgap45 Kcna3 Myb Prkcq Gpr171
Zap70 Treml2 Pstpip1 Pik3r5 Plcg2 Tlr6 Kcnab2 Adgrg5 Ulk3 Traf3 Osbpl3 Cd6 Cerkl Piezo1 Stat6 P2ry13 Kmo Irag2 Tspan32 Niban3 Cd244a Ly9 Carmil2 Txk Arid3b
Atp8b3 Cd28 Sidt1 Gzmf Ikzf1 Ptprc Lrrk1 Hkdc1 Ctsw Irf4 Treml1 Cr2 Jchain Cd247 Nup210 Lck Klrb1c Pou2f2 Gzmk Camk4 Phospho1 Sema4d H2-Ob Sit1 Klrb1b
Btk Jakmip1 Ppp1r16b Nkg7 Evi2 Sytl1 Tmc8 Chit1 Slamf1 Rab11fip4 Sirpb1c Klhl6 Irf5 Gzma Gpr18 Dock2 Dthd1 Bank1 Cacna1i Ern1 Blk Haspin Il24 Ptgdr Sirpa
Ccl4 Coro1a Slfn3 Def6 Serpina1b Ptk2b Dpep2 Cd3d Fcrl5 Ly75 Abca7 Eaf2 Klrd1 Nlrc3 Itgal Gcsam Smap2 Spib Fkbp11 Ttc16 Acap1 Cd22 Pax5 Samd3 Vpreb3
Serpina1c Fcrl2 Tmem154 Fermt3 Arhgef1 Bicdl1 Spatc1 AI467606 Flt3 Cd300a L3mbtl2 Cd69 Patl2 Psd4 Aim2 Mcoln2 Tmem156 Slfn4 Il27ra Tnfrsf18 Serpina1a Apobr Slfn2 Cdk5r1 Ampd1
Ciita Itk Ano9 Chmp7 Tagap Atp2a3 Ccr4 Lcp1 Tnfsf8 Rac2 Angptl6 Clec2d Ccdc88c Inpp5d Il21r Fcrl1 Map4k1 Ifi213 Jak3 Zbp1 Dnah8 Lpxn Il10ra Gpsm3 Cd5
Sp100 Themis Pgghg Parp8 Cd79b Ccl22 Prkcb Rab37 Cd160 Stap1 Trim46 Ankrd55 Pou2af1 Gzmg Clec2e Cd3g Pnoc Tespa1 Itgb7 Fgd3 Cxcr6 Hsh2d Cd226 Runx3 Arhgap4
Lingo3 Plac8 Traf3ip3 Akna Itgad Tmc6 Gbp5 Crtam Gfi1 Trim25 Itpripl1 Slc25a53 Mefv Cdhr1 Pcnx2 Cd79a Cd180 Nfe2l3 Tnfrsf13c Fcmr Ermn Klrk1 Selplg Foxp3 Cd8a
Lta Cd2 Arhgap27 Stat4 Sowahd Ipcef1 Fcrl6 Cytip Tigit Nlrp2 Synrg P2rx5 A130010J15Rik Septin1 Arhgap25 Spock2 Prdm1 Sla2 Ccr5 Erp27 Ccdc88b Dennd1c Fcrla Cd3e Il12rb2
Matk Tagap1 Rap2b Cd84 Ncf1 Cxcr3 Gata3 Hs3st3b1 Ptpn7 Adam8 Gzmm Mmp25 Derl3 Klrb1f Cep250 Lag3 Rhbdf2 Lax1 Dennd2d Plch2 Galnt6 Snx20 Gapt Lpar2 Evl
Myo1f Adamdec1 Pask Serpina1e Spns3 Vav1 Tnfrsf17 Nuggc Gga2 Tnf Prf1 Cst7 Rasal3 Lair1 Cd8b1 Spn Slc4a8 Susd3 Lef1 Eomes Dapp1 Aoah P2ry10 Sh3bp1 Tas1r3
Clec2g Myo1g Ap1g2 Cyba Plcb2 Evi2b Arhgap9 Rasgrp2 Sstr3 Clec7a Bin2 Cd37 Ifi208 Tnfrsf13b Fam78a Il2rb Cxcl13 Il12rb1 Kif21b Was Slamf7 Ttc22 Cnr2 Golga7b Kcnn4
Sirpb1a Il7r Il18rap Coro2a Tent5c Apba2 Klrb1a
